# Ectopia lentis

Organism: Homo sapiens
Source: Human Phenotype Ontology gene annotations

Dislocation or malposition of the crystalline lens of the eye. A partial displacement (or dislocation) of the lens is described as a subluxation of the lens, while a complete displacement is termed luxation of the lens. A complete displacement occurs if the lens is completely outside the patellar fossa of the lens, either in the anterior chamber, in the vitreous, or directly on the retina. If the lens is partially displaced but still contained within the lens space, then it is termed subluxation.

Genes with this phenotype in their diseases (28):
- AASS (aminoadipate-semialdehyde synthase): hyperlysinemia (OMIM:238700)
- ADAMTS10 (ADAM metallopeptidase with thrombospondin type 1 motif 10): Weill-Marchesani syndrome (ORPHA:3449, frequent); Weill-Marchesani syndrome 1 (OMIM:277600, 6/6)
- ADAMTS17 (ADAM metallopeptidase with thrombospondin type 1 motif 17): Weill-Marchesani 4 syndrome, recessive (OMIM:613195); Weill-Marchesani syndrome (ORPHA:3449, frequent)
- ADAMTSL4 (ADAMTS like 4): ectopia lentis et pupillae (OMIM:225200, 5/10); Isolated ectopia lentis (ORPHA:1885, very frequent); ectopia lentis 2, isolated, autosomal recessive (OMIM:225100)
- ASPH (aspartate beta-hydroxylase): facial dysmorphism-lens dislocation-anterior segment abnormalities-spontaneous filtering blebs syndrome (OMIM:601552, 15/15)
- B3GALT6 (beta-1,3-galactosyltransferase 6): spondyloepimetaphyseal dysplasia with joint laxity, type 1, with or without fractures (OMIM:271640)
- BCOR (BCL6 corepressor): Oculofaciocardiodental syndrome (ORPHA:2712, occasional)
- C12orf57 (chromosome 12 open reading frame 57): temtamy syndrome (OMIM:218340)
- CBS (cystathionine beta-synthase): Homocystinuria due to cystathionine beta-synthase deficiency (ORPHA:394, very frequent); classic homocystinuria (OMIM:236200, 18/37)
- COL11A1 (collagen type XI alpha 1 chain): Marshall syndrome (ORPHA:560, frequent)
- COL18A1 (collagen type XVIII alpha 1 chain): Knobloch syndrome (ORPHA:1571, occasional)
- COL5A1 (collagen type V alpha 1 chain): Ehlers-Danlos syndrome, classic type, 1 (OMIM:130000)
- CPAMD8 (C3 and PZP like alpha-2-macroglobulin domain containing 8): anterior segment dysgenesis 8 (OMIM:617319, 3/3)
- FBN1 (fibrillin 1): Isolated ectopia lentis (ORPHA:1885, very frequent); Neonatal Marfan syndrome (ORPHA:284979, very frequent); ectopia lentis 1, isolated, autosomal dominant (OMIM:129600, 51/57); 5 more
- FBN2 (fibrillin 2): congenital contractural arachnodactyly (OMIM:121050, very rare); Congenital contractural arachnodactyly (ORPHA:115, occasional)
- FOXC1 (forkhead box C1): Isolated aniridia (ORPHA:250923, frequent)
- HSPG2 (heparan sulfate proteoglycan 2): Schwartz-Jampel syndrome (ORPHA:800, occasional)
- LTBP2 (latent transforming growth factor beta binding protein 2): Weill-Marchesani syndrome (ORPHA:3449, frequent); glaucoma 3, primary congenital, D (OMIM:613086, 1/8); Weill-Marchesani syndrome 3 (OMIM:614819, 3/12); 1 more
- MOCS1 (molybdenum cofactor synthesis 1): sulfite oxidase deficiency due to molybdenum cofactor deficiency type A (OMIM:252150)
- MOCS2 (molybdenum cofactor synthesis 2): sulfite oxidase deficiency due to molybdenum cofactor deficiency type B1 (OMIM:252160)
- NDP (norrin cystine knot growth factor NDP): Norrie disease (ORPHA:649, occasional)
- PAK2 (p21 (RAC1) activated kinase 2): Knobloch syndrome (ORPHA:1571, occasional)
- PAX6 (paired box 6): Isolated aniridia (ORPHA:250923, frequent); aniridia 1 (OMIM:106210, 1/9)
- PORCN (porcupine O-acyltransferase): focal dermal hypoplasia (OMIM:305600)
- SUOX (sulfite oxidase): isolated sulfite oxidase deficiency (OMIM:272300)
- TAP1 (transporter 1, ATP binding cassette subfamily B member): MHC class I deficiency 1 (OMIM:604571)
- TRIM44 (TRIM family member 44): Isolated aniridia (ORPHA:250923, frequent)
- WT1 (WT1 transcription factor): aniridia 1 (OMIM:106210, 1/9)

Genes in whose patients this phenotype was looked for and not seen (6):
- TGFBR1 (transforming growth factor beta receptor 1): Loeys-Dietz syndrome 1 (OMIM:609192, 0/32)
- TGFB2 (transforming growth factor beta 2): Loeys-Dietz syndrome 4 (OMIM:614816, 0/27)
- FBN1 : MASS Syndrome (OMIM:604308, 0/3)
- MMADHC (metabolism of cobalamin associated D): methylmalonic aciduria and homocystinuria type cblD (OMIM:277410, 0/1)
- TGFBR2 (transforming growth factor beta receptor 2): Loeys-Dietz syndrome 2 (OMIM:610168, 0/44)
- SMAD3 (SMAD family member 3): aneurysm-osteoarthritis syndrome (OMIM:613795, 0/49)

Further genes annotated to more specific terms (9):
- PCYT1A (phosphate cytidylyltransferase 1A, choline)
- SALL2 (spalt like transcription factor 2)
- GNAQ (G protein subunit alpha q)
- CHRDL1 (chordin like 1)
- P3H2 (prolyl 3-hydroxylase 2)
- ELP4 (elongator acetyltransferase complex subunit 4)
- LOXL1 (lysyl oxidase like 1)
- COL2A1 (collagen type II alpha 1 chain)
- PAX2 (paired box 2)

Identifier: HP:0001083
Synonyms: Abnormality of lens position; Lens dislocation
Parent terms: is a Abnormal lens morphology
Child terms with annotated genes: Lens subluxation (10); Lens luxation (8)
